tRNA-dihydrouridine16 synthase activity
Pseudomonas aeruginosa PAO1, Gene Ontology annotations

Catalysis of the reaction: a 5,6-dihydrouracil16 in tRNA + NAD(P) = H+ + a uracil16 in tRNA + NAD(P)H.

Identifier: GO:0102262
Parent terms: is a tRNA dihydrouridine synthase activity
Aspect: molecular function
Evidence codes: IEA electronic annotation

Genes annotated directly (1):
- PA3129 (tRNA-dihydrouridine synthase C): enables, IEA
